# decreased susceptibility to viral infection

Organism: Mus musculus
Source: Mouse Genome Informatics, Mammalian Phenotype annotations of single-gene genotypes

reduced likelihood that an organism will develop ill effects from a viral infection or from components of or toxins produced by a virus

Genes whose perturbation gives this phenotype (13):
- Akip1 (A kinase interacting protein 1): Akip1<em1Cya>/Akip1<em1Cya> PMID:35474062
- Ceacam1 (CEA cell adhesion molecule 1): Ceacam1<Hv2-r>/Ceacam1<Hv2-r> PMID:1648219
- H2-Ob (histocompatibility 2, O region beta locus): H2-Ob<vic1>/H2-Ob<vic1> PMID:10684291
- Il1b (interleukin 1 beta): Il1b<tm1Lvp>/Il1b<tm1Lvp> PMID:18194440
- Lyset (lysosomal enzyme trafficking factor): Lyset<em1Janc>/Lyset<em1Janc> PMID:36074821; Lyset<em2Janc>/Lyset<em2Janc> PMID:36074821; Lyset<em1Janc>/Lyset<em2Janc> PMID:36074821
- Marchf2 (membrane associated ring-CH-type finger 2): Marchf2<em1Cnu>/Marchf2<em1Cnu> PMID:32935379
- Plcb2 (phospholipase C, beta 2): Plcb2<tm1Dwu>/Plcb2<tm1Dwu> PMID:9223297
- Rnf115 (ring finger protein 115): Rnf115<em1Gpt>/Rnf115<em1Gpt> PMID:33139700
- Rtp4 (receptor transporter protein 4): Rtp4<em#Xzs>/Rtp4<em#Xzs> PMID:32709745
- Slc38a8 (solute carrier family 38, member 8): Slc38a8<em1Cya>/Slc38a8<em1Cya> PMID:36735752
- Trim7 (tripartite motif-containing 7): Trim7<em1Jiew>/Trim7<em1Jiew> PMID:32126128
- Zdhhc11 (zinc finger, DHHC domain containing 11): Zdhhc11<tm1.1(KOMP)Vlcg>/Zdhhc11<tm1.1(KOMP)Vlcg> PMID:34490261
- Zfyve1 (zinc finger, FYVE domain containing 1): Zfyve1<em1Hbsh>/Zfyve1<em1Hbsh> PMID:32251420

Further genes annotated to more specific terms (86):
- Klrk1 (killer cell lectin-like receptor subfamily K, member 1)
- Tlr4 (toll-like receptor 4)
- Clec4g (C-type lectin domain family 4, member g)
- Nfkb1 (nuclear factor of kappa light polypeptide gene enhancer in B cells 1, p105)
- Ythdf3 (YTH N6-methyladenosine RNA binding protein 3)
- Ccr5 (C-C motif chemokine receptor 5)
- Cfb (complement factor B)
- Trim29 (tripartite motif-containing 29)
- Ldlrad3 (low density lipoprotein receptor class A domain containing 3)
- Gab2 (growth factor receptor bound protein 2-associated protein 2)
- Oasl1 (2'-5' oligoadenylate synthetase-like 1)
- Tlr3 (toll-like receptor 3)
- Pias1 (protein inhibitor of activated STAT 1)
- Otud3 (OTU domain containing 3)
- Uggt1 (UDP-glucose glycoprotein glucosyltransferase 1)
- Tnfrsf10b (tumor necrosis factor receptor superfamily, member 10b)
- Igdcc4 (immunoglobulin superfamily, DCC subclass, member 4)
- Stat6 (signal transducer and activator of transcription 6)
- Cpsf6 (cleavage and polyadenylation specific factor 6)
- Tnfrsf14 (tumor necrosis factor receptor superfamily, member 14 (herpesvirus entry mediator))
- Cxcr4 (C-X-C motif chemokine receptor 4)
- C3 (complement component 3)
- Cd59a (CD59a antigen)
- Tmprss2 (transmembrane protease, serine 2)
- Dpp4 (dipeptidylpeptidase 4)
- Zfp639 (zinc finger protein 639)
- AU040320 (expressed sequence AU040320)
- Spp1 (secreted phosphoprotein 1)
- Otud6a (OTU domain containing 6A)
- Usp18 (ubiquitin specific peptidase 18)
- Wfdc1 (WAP four-disulfide core domain 1)
- Jchain (immunoglobulin joining chain)
- Ddit3 (DNA-damage inducible transcript 3)
- Rnf122 (ring finger protein 122)
- Usp21 (ubiquitin specific peptidase 21)
- Olah (oleoyl-ACP hydrolase)
- Dicer1 (dicer 1, ribonuclease type III)
- Ccdc50 (coiled-coil domain containing 50)
- Cd274 (CD274 antigen)
- Ccr1 (C-C motif chemokine receptor 1)
- Rnaseh2a (ribonuclease H2, large subunit)
- Dgkz (diacylglycerol kinase zeta)
- Socs1 (suppressor of cytokine signaling 1)
- Dmd (dystrophin, muscular dystrophy)
- Plp1 (proteolipid protein (myelin) 1)
- Grb2 (growth factor receptor bound protein 2)
- Kctd9 (potassium channel tetramerisation domain containing 9)
- Klra8 (killer cell lectin-like receptor, subfamily A, member 8)
- Padi4 (peptidyl arginine deiminase, type IV)
- Mbp (myelin basic protein)
- Trim55 (tripartite motif-containing 55)
- Ncf1 (neutrophil cytosolic factor 1)
- Tlr2 (toll-like receptor 2)
- Fgl2 (fibrinogen-like protein 2)
- Ube2s (ubiquitin-conjugating enzyme E2S)
- Trim13 (tripartite motif-containing 13)
- Dhx58 (DExH-box helicase 58)
- Tmem41b (transmembrane protein 41B)
- Lsm3 (LSM3 homolog, U6 small nuclear RNA and mRNA degradation associated)
- Ccl3 (C-C motif chemokine ligand 3)
- Rmcf (resistance to MCF virus)
- Mxra8 (matrix-remodelling associated 8)
- Ticam1 (TIR domain containing adaptor molecule 1)
- Apobec3 (apolipoprotein B mRNA editing enzyme, catalytic polypeptide 3)
- Pla2g2d (phospholipase A2, group IID)
- Lgals8 (lectin, galactose binding, soluble 8)
- Trafd1 (TRAF type zinc finger domain containing 1)
- Ace2 (angiotensin converting enzyme 2)
- Havcr2 (hepatitis A virus cellular receptor 2)
- Ddx46 (DEAD box helicase 46)
- Trim40 (tripartite motif-containing 40)
- C4b (complement C4B)
- Fv4 (Friend virus susceptibility 4)
- Rnf144b (ring finger protein 144B)
- Khsrp (KH-type splicing regulatory protein)
- Otud1 (OTU domain containing 1)
- Ncr1 (natural cytotoxicity triggering receptor 1)
- Mmp9 (matrix metallopeptidase 9)
- Ifnar1 (interferon (alpha and beta) receptor 1)
- Setd3 (SET domain containing 3)
- Cd200r1 (CD200 receptor 1)
- Cxcr3 (C-X-C motif chemokine receptor 3)
- Marchf5 (membrane associated ring-CH-type finger 5)
- Peli3 (pellino 3)
- Mst1r (macrophage stimulating 1 receptor (c-met-related tyrosine kinase))
- Usp49 (ubiquitin specific peptidase 49)

Identifier: MP:0002410
Synonyms: increased resistance to viral infection; reduced susceptibility to viral infection
Parent terms: is a decreased susceptibility to infection; is a abnormal susceptibility to viral infection
Child terms with annotated genes: decreased susceptibility to viral infection induced morbidity/mortality (43); decreased susceptibility to Riboviria infection (62); decreased susceptibility to Herpesvirales infection (18); decreased susceptibility to Ortervirales infection (11); decreased susceptibility to Parvoviridae infection (1); decreased susceptibility to Poxviridae infection (1); decreased susceptibility to Adenoviridae infection (1)
